Organism: Homo sapiens
Source: Harmonizome dataset GO Biological Process Annotations 2023
Set type: biological process
Association: gene-biological process associations from curated gene annotations
Measurement: association by literature curation

Genes (9):
PRTFDC1 HPRT1 ATIC NT5C2 GART PAICS GMPR2 GMPS PFAS

Gene set: GMP metabolic process
The chemical reactions and pathways involving GMP, guanosine monophosphate. (Gene Ontology, GO_0046037)
Link: http://amigo.geneontology.org/amigo/term/GO_0046037
